GO term: 3-demethylubiquinone 3-O-methyltransferase activity
Species: Rattus norvegicus
Database: Gene Ontology annotations
Description: Catalysis of the reaction: a 3-demethylubiquinone + S-adenosyl-L-methionine = a ubiquinone + S-adenosyl-L-homocysteine.
Identifier: GO:0120537
Parent terms: is a O-methyltransferase activity; is a S-adenosylmethionine-dependent methyltransferase activity
Aspect: molecular function
Evidence codes: IEA electronic annotation; ISO sequence orthology; ISS sequence or structural similarity

Genes annotated directly (1):
- Coq3 (coenzyme Q3 methyltransferase): enables, ISS; IEA; ISO
